Organism: Homo sapiens
Source: Enrichr library Rummagene signatures
Set type: gene sets mined from supplementary tables of open-access papers
Resource: https://rummagene.com/

Labelled up (173):
ABCA13, ABHD3, ACSL5, ACTG2, ADAMTS13, ADRA1B, ADTRP, AGT, AKAP14, ALPK2, AMH, ANKDD1B, ANKFN1, ANKRD42, ANKS4B, ANTXR1, ARHGAP20, ASB14, ASIC4, ATP12A, ATP7B, BLK, C1QTNF6, CA7, CACNA2D4,
CALD1, CCDC198, CDYL2, CEBPB, CEMIP, CHRDL1, CLDN20, COL19A1, COL3A1, CORIN, CREB3L3, CYTH4, CYTL1, DAZ1, DAZ2, DAZ3, DAZ4, DAZL, DLX1, DLX6, DNAH9, DNAJC6, DOK2, DUSP8, EDN1,
EOMES, EXPH5, F13A1, F7, F8, FAM3D, FAM81A, FBLN5, FGF1, FGF4, FHL5, FILIP1L, FLT1, FSTL3, GABRA4, GABRG3, GATA5, GNG13, GPC3, GREM1, GSC, HAND1, HAP1, HEG1, HGD,
HRH3, HTR2C, IL1RAPL1, IL22RA1, ITGB5, ITIH2, KCNA2, KCNH1, KCNH2, KCNK9, KCNS1, KLF2, KRT5, LAT2, LRRC3B, LRRN3, LRTM1, LUM, MAEL, MAT1A, MECOM, MEIG1, MISP, MKX, MLPH,
MMRN1, MOB3C, MOV10, MYOM3, MYT1, NEDD9, NKX2-6, NKX2-8, NOL4, NRG2, NT5M, NYAP2, OBSCN, ODF1, OR11A1, PCSK4, PDGFB, PDZD2, PGLYRP2, PHC3, PJVK, PLCB2, PLEK2, PLEKHG5, POPDC2,
PPFIA4, PPM1F, PTPRR, RBM44, RERG, RGS22, RGS4, SEC16B, SHH, SLC26A6, SLC35F4, SLC6A6, SLC6A7, SNAI1, SNCA, SOCS2, SRMS, SRRM3, SSC4D, SSTR3, STEAP3, STK32B, STMN3, SUSD4, SYT13,
SYT4, TACSTD2, TBX6, TFPI2, TG, TMED8, TMEM59L, TMEM8B, TMPRSS11D, TNFRSF1B, TNR, TRIM55, TRPC6, TRPM8, TSPAN1, VCAM1, VIT, VSX1, VWA3B, XAF1, YJEFN3, ZAP70, ZNF536

Set: PMC5728719-elife-28415-fig2-data1.xlsx-15 Leader V 13 Trailer DE up-Name
Study: PMC5728719
